Disease: Complement Factor D Deficiency
Species: Homo sapiens
Database: Rat Genome Database disease ontology annotations
Identifier: DOID:9001385
Synonyms: CFDD; CFD-RELATED CONDITION; Factor D Deficiency
Parent terms: is a complement deficiency
Evidence codes: EXP inferred from experiment; IAGP association of genotype and phenotype

Genes annotated directly (1):
- CFD (complement factor D): EXP from CTD; IAGP from OMIM; IAGP from ClinVar PMID:25741868; 1 more
